Set: cerebrotendinous xanthomatosis
Species: Homo sapiens
Database: Harmonizome dataset DISEASES Text-mining Gene-Disease Association Evidence Scores
Description: A xanthomatosis that is characterized by a deficiency in the production of the bile acid, chenodeoxycholic acid that has_material_basis_in autosomal recessive inheritance and results in cholestanol deposition in the brain and other tissues and with elevated levels of cholesterol in plasma. (Human Disease Ontology, DOID_4810)
Set type: disease
Association: gene-disease associations from automated text-mining of biomedical literature
Measurement: association by text-mining

Genes (44):
CYP27A1, FDX1, CYP7A1, CYP8B1, GPR183, NR1H4, TTPA, NR1I2, PMF1, AKR1D1, DHRS9, CYP3A4, SCP2, CYP2R1, ABCB11, ASL, HMGCR, VCL, GUSB, DHCR24, APOA2, FLNB, HEXA, NR0B2, NR1H3,
APOD, APOA4, PEPD, APOB, SLC10A1, ISL1, MFGE8, CFB, HSD11B1, GPANK1, AMACR, CYP27B1, C9orf72, HSD11B2, HLA-E, SP1, MAOA, APOA1, MPIG6B
